TG(18:1(9Z)/18:1(9Z)/22:1(13Z))[iso3]
Homo sapiens, Harmonizome dataset HMDB Metabolites of Enzymes

Link: http://www.hmdb.ca/metabolites/HMDB10466
Set type: metabolite
Association: protein-metabolite associations by manual literature curation
Measurement: association by literature curation

Genes (26):
LPL MOGAT2 PNLIPRP1 MTTP P4HB PNPLA4 CEL PNLIPRP2 LIPG PLIN4 LIPC LIPE PNPLA2 GPAT3 PLB1 MGLL MOGAT1 CES1 PNLIPRP3 MOGAT3 PNLIP LIPF APOC2 DGAT1 DGAT2
PNPLA3
